GO term: tRNA 4-demethylwyosine alpha-amino-alpha-carboxypropyltransferase activity
Species: Homo sapiens
Database: Gene Ontology annotations
Description: Catalysis of the reaction: S-adenosyl-L-methionine + 4-demethylwyosine37 in tRNAPhe = 5'-S-methyl-5'-thioadenosine + H+ + 7-[(3S)-3-amino-3-carboxypropyl]-4-demethylwyosine37 in tRNAPhe.
Identifier: GO:0102522
Parent terms: is a transferase activity, transferring alkyl or aryl (other than methyl) groups; is a catalytic activity, acting on a tRNA
Aspect: molecular function
Evidence codes: IEA electronic annotation

Genes annotated directly (1):
- TYW2 (tRNA wybutosine-synthesizing protein 2): enables, IEA
